Organism: Homo sapiens
Source: Harmonizome
Disease- or phenotype-causing gene mutations for heritable human diseases or phenotypes curated from biomedical publications

AHSG (alopecia-mental retardation syndrome 1)
NEXN (cardiomyopathy, dilated, 1cc)
SPG38 (spastic paraplegia 38, autosomal dominant)
IL1RAPL1 (mental retardation, x-linked 21/34)
THRA (hypothyroidism, congenital, nongoitrous, 6)
GBA1 (gaucher disease, type iiic)
PSEN2 (alzheimer disease-4)
G6PC1 (glycogen storage disease ia)
AD11 (alzheimer disease-11)
F13B (factor xiiib deficiency)
C5 ([eculizumab, poor response to])
NFU1 (multiple mitochondrial dysfunctions syndrome 1)
HPC10 ({prostate cancer, hereditary, 10})
FLG ({dermatitis, atopic, susceptibility to, 2})
SLC17A8 (deafness, autosomal dominant 25)
FBLN5 (macular degeneration, age-related, 3)
CDH1, MSH3, PTEN (endometrial carcinoma, somatic)
HLA-B ({stevens-johnson syndrome, susceptibility to})
DTNA (left ventricular noncompaction 1, with or without congenital heart defects)
UGT1A1 (crigler-najjar syndrome, type i)
KCNJ5 (hyperaldosteronism, familial, type iii)
PEX10 (peroxisome biogenesis disorder 6a (zellweger))
BCS1L (mitochondrial complex iii deficiency, nuclear type 1)
ATP8B1 (cholestasis, benign recurrent intrahepatic)
GNRH1 (?hypogonadotropic hypogonadism 12 with or without anosmia)
SCLC1 (small-cell cancer of lung)
TUSC3 (mental retardation, autosomal recessive 7)
ABCA1 ({coronary artery disease in familial hypercholesterolemia, protection against})
MHW1 ({mental health wellness-1})
SLC25A13 (citrullinemia, adult-onset type ii)

Collection: OMIM Gene-Disease Associations
